# mannosyltransferase complex

Organism: Macaca mulatta
Source: Gene Ontology annotations
Aspect: cellular component
Evidence codes: IBA biological aspect of ancestor

A complex that possesses mannosyltransferase activity.

Genes annotated directly (1):
- PIGV (phosphatidylinositol glycan anchor biosynthesis class V): part of, IBA

Further genes annotated to more specific terms (5):
DPM1, DPM2, PIGM, POMT1, POMT2

Identifier: GO:0031501
Parent terms: is a intracellular protein-containing complex; is a transferase complex
Child terms with annotated genes: dolichyl-phosphate-mannose-protein mannosyltransferase complex (2); dolichol-phosphate-mannose synthase complex (2); glycosylphosphatidylinositol-mannosyltransferase I complex (1)
